Transcription factor: Trf2 (TATA box binding protein-related factor 2)
Species: Drosophila melanogaster
Database: TransmiR v3, ChIP-seq

Level 1: binding at a predicted promoter (7):
dme-mir-308, dme-mir-92b, dme-mir-92a, dme-mir-1003, dme-mir-997, dme-mir-10404, dme-mir-2282
